Proprotein convertase subtilisin/kexin type 9 (PCSK9) mediated LDL receptor degradation
Homo sapiens, miEAA, miRPathDB WikiPathways mature

microRNAs (1):
hsa-miR-7851-3p
